Organism: Mus musculus
Source: Gene Ontology annotations
Aspect: biological process
Evidence codes: IEA electronic annotation; ISO sequence orthology

Genes annotated directly (1):
- Kit (Kit proto-oncogene receptor tyrosine kinase): involved in, ISO; IEA

GO term: positive regulation of pyloric antrum smooth muscle contraction
Any process that increases the frequency, rate or extent of any pyloric antrum smooth muscle contraction.
Identifier: GO:0120072
Parent terms: is a regulation of pyloric antrum smooth muscle contraction; is a positive regulation of gastro-intestinal system smooth muscle contraction
Regulates: positively regulates pyloric antrum smooth muscle contraction
